# spermatogenic failure 98

Organism: Homo sapiens
Source: Rat Genome Database disease ontology annotations
Evidence codes: IAGP association of genotype and phenotype

A spermatogenic failure characterized by male infertility due to multiple morphologic abnormalities of the flagella or nonobstructive azoospermia that has material basis in homozygous or compound heterozygous mutation in the CFAP54 gene on chromosome 12q23.

Genes annotated directly (1):
- CFAP54 (cilia and flagella associated protein 54): IAGP from ClinVar; IAGP from OMIM

Identifier: DOID:0070727
Synonyms: SPGF98
Parent terms: is a autosomal recessive disease; is a spermatogenic failure
